Set: Palmar-plantar erythrodysesthesia syndrome
Species: Homo sapiens
Database: Enrichr library DisGeNET
Set type: genes associated with a disease
Resource: https://www.disgenet.org

Genes (11):
- APOBEC3B (apolipoprotein B mRNA editing enzyme catalytic subunit 3B)
- ZIC3 (Zic family zinc finger 3)
- ATM (ATM serine/threonine kinase)
- ABCB1 (ATP binding cassette subfamily B member 1)
- VEGFA (vascular endothelial growth factor A)
- CES2 (carboxylesterase 2)
- CYP1A1 (cytochrome P450 family 1 subfamily A member 1)
- MTHFR (methylenetetrahydrofolate reductase)
- DPYD (dihydropyrimidine dehydrogenase)
- CES1 (carboxylesterase 1)
- CDA (cytidine deaminase)
